Relations of Homo sapiens RPL26P30 in curated interaction databases, through Pathway Commons

RPL26P30 interacts with CBX5 (BioGRID) [PMID 20562864].